Gene set: glycerolipid catabolic process
Species: Homo sapiens
Database: Harmonizome dataset GO Biological Process Annotations 2025
Description: The chemical reactions and pathways resulting in the breakdown of glycerolipids, any lipid with a glycerol backbone. (Gene Ontology, GO_0046503)
Link: http://amigo.geneontology.org/amigo/term/GO:0046503
Set type: biological process
Association: gene-biological process associations from curated gene annotations
Measurement: association by literature curation

Genes (19):
ABHD12 ABHD2 ABHD6 ENPP6 GDE1 GDPD1 GDPD3 GPCPD1 LYPLA2 MGLL PLA2G4A PLA2G4B PLA2G4C PLA2G4D PLA2G4E PLA2G4F PNPLA6 PRDX5 SMPD4
